# breast cancer; ovarian cancer

Organism: Homo sapiens
Source: Harmonizome dataset GAD Gene-Disease Associations
Set type: disease
Association: gene-disease associations curated from genetic association studies
Measurement: genetic association by data aggregation from genome-wide association and other genetic association studies

disease cluster belonging to disease group cancer (Genetic Association Database)

Genes (13):
- FANCA (FA complementation group A)
- FGFR2 (fibroblast growth factor receptor 2)
- CASP8 (caspase 8)
- XRCC3 (X-ray repair cross complementing 3)
- PGR (progesterone receptor)
- TOX3 (TOX high mobility group box family member 3)
- TGFBR1 (transforming growth factor beta receptor 1)
- BRCA2 (BRCA2 DNA repair associated)
- BRCA1 (BRCA1 DNA repair associated)
- BACH1 (BTB domain and CNC homolog 1)
- RAD51 (RAD51 recombinase)
- ATR (ATR checkpoint kinase)
- CHEK2 (checkpoint kinase 2)
